Organism: Drosophila melanogaster
Source: Gene Ontology annotations
Aspect: biological process
Evidence codes: IMP mutant phenotype

Genes annotated directly (1):
- zld (zelda): involved in, IMP PMID:30797686

GO term: positive regulation of gastrulation
Any process that activates or increases the frequency, rate or extent of gastrulation.
Identifier: GO:2000543
Parent terms: is a regulation of gastrulation; is a positive regulation of embryonic development
Regulates: positively regulates gastrulation
